Phenotype: decreased nucleosome binding
Species: Schizosaccharomyces pombe
Database: PomBase single-locus phenotype annotations
Description: A molecular function phenotype in which occurrence of nucleosome binding by a gene product (usually a protein) in a mutant is decreased. The affected gene product may be encoded by the mutated gene, or by a different gene.
Identifier: FYPO:0004227
Synonyms: reduced nucleosome binding
Parent terms: is a decreased protein-protein interaction; is a abnormal nucleosome binding

Genes whose perturbation gives this phenotype (4):
- ani1 (FKBP-type peptidyl-prolyl cis-trans isomerase): ani1-F301C,W314C,Y337K (amino_acid_mutation, Not assayed or wild type, Co-immunoprecipitation experiment) PMID:36423630
- clr4 (histone lysine H3-K9 methyltransferase (Suv39) Clr4): clr4-IDR-Mut2 (amino_acid_mutation, Not assayed or wild type, Electrophoretic mobility shift assay data) PMID:40923761; clr4-IDR-Mut1 (amino_acid_mutation, Not assayed or wild type, Electrophoretic mobility shift assay data) PMID:40923761
- hrp3 (CHD family chromatin remodeller Hrp3): hrp3-deltaSLIDE (partial_amino_acid_deletion, Not assayed or wild type, Western blot assay) PMID:33670267; hrp3-deltaSANT (partial_amino_acid_deletion, Not assayed or wild type, Western blot assay) PMID:33670267; hrp3-deltachromo (partial_amino_acid_deletion, Not assayed or wild type, Western blot assay) PMID:33670267; 1 more
- pdp1 (PWWP domain protein Pdp1): pdp1-F94A (amino_acid_mutation, Endogenous, western blot used in manual assertion) PMID:19250904; pdp1-W66A (amino_acid_mutation, Endogenous, western blot used in manual assertion) PMID:19250904
